Drugs and their targets in the Therapeutic Target Database (DSigDB)
Organism: Homo sapiens

CHEMBL469809: inhibitor of SLC6A2, KCNH2
CHEMBL445794: inhibitor of SLC6A2, KCNH2
CHEMBL528995: inhibitor of SLC6A2, KCNH2
CHEMBL577283: inhibitor of SLC6A2, KCNH2
CHEMBL213754: inhibitor of SLC6A2, KCNH2
CHEMBL444985: inhibitor of SLC6A2, KCNH2, HTR3A
4-[(2-Naphthyloxy)methyl]piperidine: inhibitor of SLC6A2, KCNH2, HTR3A
Dimethylgrisabine: inhibitor of SLC6A3
secocularidine: inhibitor of SLC6A3
Norboldine: inhibitor of SLC6A3
123I-Ioflupane: drug s of SLC6A3
CHEMBL432878: drug s of SLC6A3; blocker of SLC6A3
Homoaromoline: inhibitor of SLC6A3
methylphenidate: drug s of SLC6A3; blocker of SLC6A3
Isopiline: inhibitor of SLC6A3
N,Ndimethyl milnacipran: inhibitor of SLC6A3
CHEMBL103936: inhibitor of SLC6A3
Isotetrandrine: inhibitor of SLC6A3
OBABERINE: inhibitor of SLC6A3
Allococaine: inhibitor of SLC6A3
Anonaine: inhibitor of SLC6A3
Focalin: inhibitor of SLC6A3
Coclaurine: inhibitor of SLC6A3
Anolobine: inhibitor of SLC6A3
N-Benzylmethylphenidate: inhibitor of SLC6A3
O-Methyldauricine: inhibitor of SLC6A3
Antioquine: inhibitor of SLC6A3
Dexmethylphenidate: inhibitor of SLC6A3
Vanoxerine: drug s of SLC6A3; blocker of SLC6A3
CHEMBL433138: inhibitor of SLC6A3, CYP2D6
6-nitroquipazine: inhibitor of SLC6A4
O-DESMETHYL TRAMADOL: inhibitor of SLC6A4
Zimelidine: inhibitor of SLC6A4
CHEMBL209707: inhibitor of SLC6A4
Tefludazine: inhibitor of SLC6A4
Irindalone: inhibitor of SLC6A4
Escitalopram oxalate: inhibitor of SLC6A4
KF-A6: inhibitor of SLC6A4, HRH1
Lubazodone HCl: inhibitor of SLC6A4, HTR2A; drug s of SLC6A4, HTR2A
CHEMBL497666: inhibitor of SLC6A4, SLC6A2
